Organism: Homo sapiens
Source: Harmonizome dataset GO Biological Process Annotations 2025
Set type: biological process
Association: gene-biological process associations from curated gene annotations
Measurement: association by literature curation

Genes (46):
ADCY10 NPPA ADCY5 TGFB1 COX11 ATP5F1B GMPS LOC112694756 ATIC AK5 NUDT2 NPRL2 GUCY1A1 AMPD3 NPPC PAICS ADCY1 AK2 ADCY9 GUCY2D ATP5PO GUCY2F ADSL PRKAG2 NPPB
ADCY6 ADSS2 PAPSS1 PAPSS2 ADCY2 ATP5F1A ATP5F1C GUCY2C NPR1 ADCY7 ADCY8 AMPD1 IMPDH2 IMPDH1 SLC25A13 AMPD2 GUCY1B1 ADCY4 ADSS1 PFAS GART

Set: purine ribonucleotide biosynthetic process
The chemical reactions and pathways resulting in the formation of a purine ribonucleotide, a compound consisting of ribonucleoside (a purine base linked to a ribose sugar) esterified with a phosphate group at either the 3' or 5'-hydroxyl group of the sugar. (Gene Ontology, GO_0009152)
Link: http://amigo.geneontology.org/amigo/term/GO:0009152
